# monocarboxylate

Organism: Homo sapiens
Source: Harmonizome dataset GeneRIF Biological Term Annotations
Set type: biological term
Association: gene-biological term associations from literature-supported statements describing functions of genes
Measurement: association by literature curation

Genes (12):
- BSG (basigin (Ok blood group))
- CD44 (CD44 molecule (IN blood group))
- LY96 (lymphocyte antigen 96)
- SLC16A1 (solute carrier family 16 member 1)
- SLC16A10 (solute carrier family 16 member 10)
- SLC16A12 (solute carrier family 16 member 12)
- SLC16A2 (solute carrier family 16 member 2)
- SLC16A4 (solute carrier family 16 member 4)
- SLC16A7 (solute carrier family 16 member 7)
- SLC5A8 (solute carrier family 5 member 8)
- SLC6A8 (solute carrier family 6 member 8)
- TLR4 (toll like receptor 4)
